microRNA set: RNA polymerase I transcription regulatory region sequence-specific DNA binding (GO:0001163)
Species: Rattus norvegicus
Database: miEAA, GO Annotations indirect mature

microRNAs (1):
- rno-miR-182
